GO0005080 protein kinase c binding
Mus musculus, miEAA, miRWalk GO mature

microRNAs (28):
- mmu-let-7b-5p
- mmu-miR-101a-3p
- mmu-miR-124-3p
- mmu-miR-136-5p
- mmu-miR-145a-5p
- mmu-miR-149-5p
- mmu-miR-155-5p
- mmu-miR-15a-5p
- mmu-miR-17-5p
- mmu-miR-181a-5p
- mmu-miR-19b-3p
- mmu-miR-223-3p
- mmu-miR-24-3p
- mmu-miR-2861
- mmu-miR-297a-5p
- mmu-miR-301b-3p
- mmu-miR-30e-5p
- mmu-miR-324-3p
- mmu-miR-340-5p
- mmu-miR-34b-5p
- mmu-miR-362-5p
- mmu-miR-375-3p
- mmu-miR-425-5p
- mmu-miR-451a
- mmu-miR-709
- mmu-miR-758-3p
- mmu-miR-7b-5p
- mmu-miR-9-5p
